Organism: Homo sapiens
Source: Probes & Drugs

Targets (7):
- STK17A (serine/threonine kinase 17a): biochemical pActivity 8.0
- PIK3R1 (phosphoinositide-3-kinase regulatory subunit 1): biochemical pActivity 5.5; cellular pActivity 5.41
- PIK3CG (phosphatidylinositol-4,5-bisphosphate 3-kinase catalytic subunit gamma): inhibitor; biochemical pActivity 9.06; cellular pActivity 7.75
- PIK3CD (phosphatidylinositol-4,5-bisphosphate 3-kinase catalytic subunit delta): inhibitor; biochemical pActivity 6.7
- PIK3CA (phosphatidylinositol-4,5-bisphosphate 3-kinase catalytic subunit alpha): inhibitor; biochemical pActivity 5.4
- PIK3CB (phosphatidylinositol-4,5-bisphosphate 3-kinase catalytic subunit beta): biochemical pActivity 4.7
- CLK4 (CDC like kinase 4): biochemical pActivity 6.9

Compound: AZ2
